Organism: Homo sapiens
Source: ChEA3 tissue library, breast
Content: genes co-expressed with the factor in samples of this tissue

Co-expressed genes (300):
ZNF345, ZFP14, TLCD3B, ZC3H12B, SLC51A, FAM153B, ZNF829, DNM1P51, CEP76, MYOZ3, DNAL1, TBC1D3P5, CLNK, SLC25A53, NIM1K, CTXND1, UNGP1, ZNF19, IL12RB1, OR7D2, DRAXIN, TRMT10B, LRRD1, OLA1P3, IDO2,
CORIN, ZNF726, SLC24A4, CA5A, C2orf92, ZSCAN10, AICDA, RPS11P6, MUC12, OR11J5P, ZNF713, KLRD1, ZNF793, DDX25, ZNF677, MS4A10, HELB, C2orf81, ZNF556, MAS1, SMG1P7, MTCO1P25, ATCAY, ACBD7, PTPRVP,
ZNF844, MYO15A, ZNF383, LIN7B, ZNF850, ZNF790, DUSP28, ABRAXAS1, ASB10, TBXA2R, GALNT9, RBFOX1, DAPK2, SLC36A2, SLC15A1, CAMK2A, PRAMEF17, ZNF321P, OTOA, SAG, NPAP1, MEFV, AC008132.13, GALR1, RP11-111M22.2,
PRDM15, ABHD18, LRRC57, TCF23, LRRC36, BCL2L14, RILPL1, NKAP, ZNF774, STRC, LRP2BP, PLEKHD1, ZNF16, ZNF396, MTFMT, TVP23C, RP5-1000K24.2, RP11-9J18.1, MTND1P10, AP000445.2, MDS2, DDX50P1, NANOG, RP11-266I3.1, RAD51D,
DPY19L2P2, ZNF674, LRRC2, KCNN1, DRC8, TCERG1L, AC005281.1, RP11-15G8.1, TESPA1, AP4S1, RP11-573C10.1, HMGN2P46, RP11-849H4.2, ABHD1, PKNOX1, SNX29P2, RP11-339B9.1, RP11-794P6.2, ZNF684, RP11-2I17.1, ZNF605, ATP1B4, YWHAQP5, PSMB11, AC136616.1,
SLC7A14, RBFOX3, OPRD1, CTD-2521M24.4, TMEM266, ZNF568, FGF22, ACSM2B, C16orf95, TMPRSS11B, ZNF225, CCDC158, MORN3, RNF125, AP006285.1, AP006285.2, CHST6, CASP16P, SPACA9, NMNAT1, RP11-344L13.1, PTGES3L, ZNF826P, RP11-169L17.3, ZNF891,
CCDC127, MEIOC, HYKK, ZNF90P1, SCN3B, GPN2, ESCO1, SLC16A10, AL360294.1, HOGA1, HINFP, MTO1, CACNA1E, ASB18, IGHVII-28-2, RP11-49K24.9, CRX, LILRA2, CCDC30, ZNF99, FBXO48, CCNB3P1, SLC2A5, GVQW1, ARAFP2,
MTND4P30, RASGRP3, SIGLEC11, MPLKIP, C17orf75, SANBR, C5AR2, KCNN3, KLF8, POLR1HASP, ZNF716, GPR82, GOLGA2P1, CTCFL, LCTL, CYP17A1, ZNHIT3, ZBP1, UQCRHL, WDR17, ZNF665, SMIM31, ACOT11, SULT1C5P, CFAP92,
CEACAM8, TBC1D3B, MCF2L2, HLA-L, LPO, TTC23L, OCSTAMP, SCLY, GEMIN6, PPP5D1P, TMEM231, RAD9B, ZNF429, COL28A1, LRRTM4, CHST12, ARL11, MAP3K15, ZNF843, PSPN, ZNF285, CCL16, PIGP, GPALPP1, RP1-296G17.3,
INPP5B, SLC19A4P, ZNF382, MANSC1, FCRL2, FLJ42102, RILPL2, ZKSCAN3, SLC26A8, VSIG1, PHKBP1, RPL3L, MED9, CFAP418, TTLL9, SERPINA10, HTRA4, GABRB3, ATP6AP1L, WDR31, PRND, TMEM236, TOGARAM2, AP5S1, RP11-203I2.2,
CT476828.21, CT476828.5, ZG16, AC016908.1, GFRAL, CTD-3105H18.14, AC010412.1, AC022405.1, HAUS8, ZNF385C, ZNF554, CYB5R5, SVOP, ADAMTS7P4, PCDHGA8, NLRP12, ATP1A4, C9orf85, ZNF766, DNAJB3P, KCNJ14, ZNF765, SNX18P23, SWSAP1, FAM153A,
CCR4, RP1-276J11.3, RP11-444E17.6, AP005901.1, GABPB2, SEC14L6, KCTD19, SLC3A1, MIR9-1HG, SLC25A34, TMEM67, STKLD1, TYRO3, NME6, RP11-346I3.2, SIRPB2, ONECUT3, SLC27A5, AC016712.1, CDH8, RPS6KA5, LRRC37A9P, MRLN, AC156455.2, CLLU1

Transcription factor: ZNF599 (zinc finger protein 599)
